Organism: Homo sapiens
Source: Harmonizome dataset DISEASES Text-mining Gene-Disease Association Evidence Scores
Set type: disease
Association: gene-disease associations from automated text-mining of biomedical literature
Measurement: association by text-mining

Genes (220):
NF2, NF1, SMARCB1, CD34, ENO2, B3GAT1, GFAP, CLDN1, CRLF1, CLDN7, NGFR, NCMAP, PRKAR1A, NGF, SMUG1, RET, MLANA, PEX5L, TAC1, FKBP4, CALCA, SLC2A1, MIB1, ANK3, CNTF,
MBP, KRT83, RIMS3, PCNA, CD68, ASMTL, ANO1, NFIC, GDNF, SOX10, NFIX, TP53, BICRA, KRT84, ADGRL4, POU3F1, CRYBB2, ERBB3, KIT, COQ6, AKT1, NCOA1, NHERF1, CST7, CALD1,
FOLH1B, SLC26A11, SLC4A9, NAB2, SEMA3F, ERBB2, NPY, RAC3, FN1, RAC1, MB, CALB2, FNTA, HIF3A, KCNQ4, PDE8A, MITF, NOTCH1, NES, NRG1, ARMC10, TLE1, CDC42, AQP6, TGFB1,
SYP, PAK1, PDGFRA, SCN10A, NFATC4, RICTOR, RAD54B, TYR, EZR, BDNF, MYH8, GAP43, CTSC, DSP, CACNA1B, SNX9, ZHX2, MSH4, MOCS2, SNN, FGF2, EGFR, NFKBIZ, PDPN, PDGFRB,
F8, NCAM1, NRG2, HBA1, TRPV1, PRKACA, TPM1, HBA2, PROS1, PAK2, PRNT, FSCN1, NEFM, PRKACB, IGKV1D-42, TAP1, CCND1, TNK2, CERT1, KNL1, SIK1, PDE9A, CHL1, ROBO2, IFT122,
PKN1, NID1, MTOR, TRPV4, TP73, ERBB4, PTEN, SST, RASA1, PGM1, BCAN, CAPN1, S100P, OLIG2, CD53, PMEL, BIN2, BMP4, FBXO42, COCH, HAVCR1, SCGB2A1, SOX6, ARTN, ARHGEF7,
OLIG1, SCN3A, NPS, PAX7, ABCA2, TUBA1A, EDA, PGR, MUTYH, NEU2, CD44, SCN8A, SLC26A6, FGF1, BMP2, PTPRC, CDKN2A, SPTAN1, ALLC, MARCHF7, PDE10A, UST, DAPK1, NCAN, CCNH,
EPOR, GNAQ, DNTT, LYZ, CD274, SSTR3, AQP2, E2F5, LATS1, MDM4, NRTN, RPIA, COL4A4, FGA, SLC12A1, GSTM3, SSTR1, RHOB, SETD1A, ALAD, OR10K1, NMT1, MDM2, SULT1A1, PRRC2A,
CD79B, VHL, PDE4D, AQP3, WT1, NPPC, AQP4, EDN3, ERCC4, ATF1, KRT3, ANXA5, PER3, CCNA2, WDFY2, ERCC5, CHEK2, AKR7A2, FLCN, CHGA

Gene list: neuroma
A nervous system benign neoplasm that is characterized as a nerve tissue tumor. (Human Disease Ontology, DOID_2001)
